Organism: Homo sapiens
Source: Gene Ontology annotations
Aspect: biological process
Evidence codes: IEA electronic annotation

Genes annotated directly: involved in, IEA (5):
- APAF1 (apoptotic peptidase activating factor 1)
- BNIP3 (BCL2 interacting protein 3)
- CTF1 (cardiotrophin 1)
- HSP90AA1 (heat shock protein 90 alpha family class A member 1)
- NOL3 (nucleolar protein 3)

GO term: cardiac muscle cell apoptotic process
A form of programmed cell death induced by external or internal signals that trigger the activity of proteolytic caspases, whose actions dismantle a cardiac muscle cell and result in its death. Cardiac muscle cells are striated muscle cells that are responsible for heart contraction.
Identifier: GO:0010659
Parent terms: is a striated muscle cell apoptotic process
